autoimmune optic neuritis
Xenopus laevis, Alliance of Genome Resources disease annotations

An autoimmune disease of peripheral nervous system that is located in the neuron projection bundle connecting eye with brain.

Identifier: DOID:0040089
Parent terms: is a autoimmune disease of peripheral nervous system; is a optic neuritis
Evidence codes: IEA electronic annotation

Associated genes (2):
- nefh.S (neurofilament heavy chain S homeolog): marker via orthology, IEA based on NEFH (Hsa)
- nefh.L (neurofilament heavy chain L homeolog): marker via orthology, IEA based on NEFH (Hsa)
